Disease: Malignant Sertoli-Leydig cell tumor of the ovary
Species: Homo sapiens
Database: Orphanet rare diseases and associated genes
Description: A rare malignant sex cord stromal tumor of ovary occuring typically in young women and characterized by manifestations of androgen excess (hirsutism, hair loss, amenorrhea, or oligomenorrhea), when functional.
Identifier: ORPHA:99916
Parent terms: is a Malignant sex cord stromal tumor of ovary; is a Pediatric gynecological cancer

Associated genes (1):
- DICER1 (dicer 1, ribonuclease III): major susceptibility factor, PMID:24761742 PMID:21205968 PMID:21882293
